# CD16+ Monocyte CL0002396

Organism: Homo sapiens
Source: Enrichr library Azimuth Cell Types 2021
Set type: marker genes of a cell type
Resource: https://azimuth.hubmapconsortium.org/

Genes (20):
- AIF1 (allograft inflammatory factor 1)
- CDKN1C (cyclin dependent kinase inhibitor 1C)
- COTL1 (coactosin like F-actin binding protein 1)
- FCER1G (Fc epsilon receptor Ig)
- FCGR3A (Fc gamma receptor IIIa)
- FCN1 (ficolin 1)
- HES4 (hes family bHLH transcription factor 4)
- IER5 (immediate early response 5)
- IFITM2 (interferon induced transmembrane protein 2)
- IFITM3 (interferon induced transmembrane protein 3)
- LILRB2 (leukocyte immunoglobulin like receptor B2)
- LST1 (leukocyte specific transcript 1)
- MS4A7 (membrane spanning 4-domains A7)
- NAP1L1 (nucleosome assembly protein 1 like 1)
- PTPRC (protein tyrosine phosphatase receptor type C)
- RHOC (ras homolog family member C)
- RPS19 (ribosomal protein S19)
- SAT1 (spermidine/spermine N1-acetyltransferase 1)
- TCF7L2 (transcription factor 7 like 2)
- YBX1 (Y-box binding protein 1)
